# macular degeneration

Organism: Homo sapiens
Source: DISEASES (Jensen lab), knowledge channel; confidence from 1 to 5

A retinal degeneration characterized by gradual deterioration of light-sensing cells in the tissues at the back of the eye and has symptom vision loss.

Genes annotated directly: confidence 5, MedlinePlus (19):
- CETP (cholesteryl ester transfer protein)
- CFHR5 (complement factor H related 5)
- CFHR4 (complement factor H related 4)
- PRPH2 (peripherin 2)
- F13B (coagulation factor XIII B chain)
- ASPM (assembly factor for spindle microtubules)
- CFHR3 (complement factor H related 3)
- CFHR1 (complement factor H related 1)
- COL10A1 (collagen type X alpha 1 chain)
- LIPC (lipase C, hepatic type)
- CFHR2 (complement factor H related 2)
- COL8A1 (collagen type VIII alpha 1 chain)
- MAP2 (microtubule associated protein 2)
- FRK (fyn related Src family tyrosine kinase)
- FILIP1L (filamin A interacting protein 1 like)
- TIMP3 (TIMP metallopeptidase inhibitor 3)
- TNFRSF10A (TNF receptor superfamily member 10a)
- BEST1 (bestrophin 1)
- APOE (apolipoprotein E)

Genes annotated directly: confidence 5, MedlinePlus | confidence 4, UniProtKB-KW (15):
CST3 HMCN1 C2 CFB C3 FBLN5 CX3CR1 CFI C9 HTRA1 ARMS2 ELOVL4 ABCA4 CFH ERCC6

Genes annotated directly: confidence 4, UniProtKB-KW (4):
RAX2, CNGB3, PROM1, TLR4

Identifier: DOID:4448
Synonyms: macular degeneration of retina; macular degenerations; macular dystrophies; macular dystrophy; MACULAR DYSTROPHY WITH OR WITHOUT CONE DYSFUNCTION; MACULAR DYSTROPHY WITH OR WITHOUT EXTRAOCULAR FEATURES
Parent terms: is a retinal degeneration; is a Diseases of the Aged
Child terms with annotated genes: vitelliform macular dystrophy (2); degeneration of macula and posterior pole (35)
